# replicative cell aging

Organism: Homo sapiens
Source: miEAA, miRPathDB GO Biological process mature

microRNAs (2):
- hsa-miR-301b-3p
- hsa-miR-130a-3p
